Organism: Homo sapiens
Source: Gene Ontology annotations
Aspect: biological process
Evidence codes: IBA biological aspect of ancestor; IC inferred by curator; IEA electronic annotation; IMP mutant phenotype; ISS sequence or structural similarity; NAS non-traceable author statement

Genes annotated directly (27):
- ABCA1 (ATP binding cassette subfamily A member 1): involved in, IMP PMID:15163665
- AP1B1 (adaptor related protein complex 1 subunit beta 1): involved in, NAS PMID:23247405
- AP1G1 (adaptor related protein complex 1 subunit gamma 1): involved in, NAS PMID:23247405
- AP1M1 (adaptor related protein complex 1 subunit mu 1): involved in, NAS PMID:23247405
- AP1S1 (adaptor related protein complex 1 subunit sigma 1): involved in, NAS PMID:23247405
- AP1S2 (adaptor related protein complex 1 subunit sigma 2): involved in, NAS PMID:23247405
- AP1S3 (adaptor related protein complex 1 subunit sigma 3): involved in, NAS PMID:23247405
- AP3B1 (adaptor related protein complex 3 subunit beta 1): involved in, NAS PMID:23247405
- AP3D1 (adaptor related protein complex 3 subunit delta 1): involved in, NAS PMID:23247405
- AP3M1 (adaptor related protein complex 3 subunit mu 1): involved in, NAS PMID:23247405
- AP3S1 (adaptor related protein complex 3 subunit sigma 1): involved in, NAS PMID:23247405
- AP3S2 (adaptor related protein complex 3 subunit sigma 2): involved in, NAS PMID:23247405
- BLOC1S1 (biogenesis of lysosomal organelles complex 1 subunit 1): involved in, NAS PMID:15102850
- BLOC1S2 (biogenesis of lysosomal organelles complex 1 subunit 2): involved in, NAS PMID:15102850
- BLOC1S3 (biogenesis of lysosomal organelles complex 1 subunit 3): involved in, NAS PMID:15102850
- BLOC1S6 (biogenesis of lysosomal organelles complex 1 subunit 6): involved in, IEA
- DTNBP1 (dystrobrevin binding protein 1): involved in, IBA
- F2R (coagulation factor II thrombin receptor): involved in, IC PMID:1672265
- F2RL3 (F2R like thrombin or trypsin receptor 3): involved in, IC PMID:18480058
- HPS1 (HPS1 biogenesis of lysosomal organelles complex 3 subunit 1): involved in, NAS PMID:20048159
- HPS3 (HPS3 biogenesis of lysosomal organelles complex 2 subunit 1): involved in, NAS PMID:23247405
- HPS4 (HPS4 biogenesis of lysosomal organelles complex 3 subunit 2): involved in, NAS PMID:20048159
- HPS5 (HPS5 biogenesis of lysosomal organelles complex 2 subunit 2): involved in, NAS PMID:23247405
- HPS6 (HPS6 biogenesis of lysosomal organelles complex 2 subunit 3): involved in, NAS PMID:23247405
- RAB38 (RAB38, member RAS oncogene family): involved in, IEA
- SLC35D3 (solute carrier family 35 member D3): involved in, ISS; IEA
- UNC13D (unc-13 homolog D): involved in, IEA

Complexes and other annotated entities (7):
- Ubiquitous AP-1 Adaptor complex, sigma1b variant: involved in, NAS PMID:23247405
- Ubiquitous AP-3 Adaptor complex, sigma3a variant: involved in, NAS PMID:23247405
- BLOC-3 complex: involved in, NAS PMID:20048159
- Ubiquitous AP-1 Adaptor complex, sigma1c variant: involved in, NAS PMID:23247405
- BLOC-2 complex: involved in, NAS PMID:23247405
- Ubiquitous AP-1 Adaptor complex, sigma1a variant: involved in, NAS PMID:23247405
- Ubiquitous AP-3 Adaptor complex, sigma3b variant: involved in, NAS PMID:23247405

GO term: platelet dense granule organization
A process that is carried out at the cellular level which results in the assembly, arrangement of constituent parts, or disassembly of a platelet dense granule. A platelet dense granule is an electron-dense granule occurring in blood platelets that stores and secretes adenosine nucleotides and serotonin. They contain a highly condensed core consisting of serotonin, histamine, calcium, magnesium, ATP, ADP, pyrophosphate and membrane lysosomal proteins.
Identifier: GO:0060155
Synonyms: platelet dense granule organisation
Parent terms: is a secretory granule organization
